CD8+ T cell, Blood vessel, Melanoma
Mus musculus, CellMarker 2.0

Cell Ontology: CL:0000625
Papers: Tumor endothelial cell up-regulation of IDO1 is an immunosuppressive feed-back mechanism that reduces the response to CD52-stimulating immunotherapy. Oncoimmunology 2020 (PMID 32231867)
Tissue: Blood vessel
Condition: Melanoma

Marker genes (13):
- Cd44 (CD44 antigen): experiment (PMID 32231867)
- Cd69 (CD69 antigen): experiment (PMID 32231867)
- Entpd1 (ectonucleoside triphosphate diphosphohydrolase 1): experiment (PMID 32231867)
- Gzmb (granzyme B): experiment (PMID 32231867)
- Il2ra (interleukin 2 receptor, alpha chain): reported as CD25; experiment (PMID 32231867)
- Itgae (integrin alpha E, epithelial-associated): reported as CD103; experiment (PMID 32231867)
- Klrg1 (killer cell lectin-like receptor subfamily G, member 1): experiment (PMID 32231867)
- Lag3 (lymphocyte-activation gene 3): experiment (PMID 32231867)
- Mki67 (antigen identified by monoclonal antibody Ki 67): reported as Ki67; experiment (PMID 32231867)
- Nt5e (5' nucleotidase, ecto): reported as CD73; experiment (PMID 32231867)
- PD1: experiment (PMID 32231867)
- Sell (selectin, lymphocyte): reported as CD62L; experiment (PMID 32231867)
- Tnfrsf9 (tumor necrosis factor receptor superfamily, member 9): experiment (PMID 32231867)
